H3K27me3_iPS DF 6.9
Homo sapiens, Harmonizome dataset Roadmap Epigenomics Histone Modification Site Profiles

Set type: histone modification site profile
Association: gene-histone modification site profile associations by modification of histone near gene in cell or tissue
Measurement: histone DNA-binding by ChIP-seq

Genes (886):
ABCC13, ABLIM3, ABTB3, ACADL, ACHE, ACTA2, ACTN2, ADAM19, ADAMTS18, ADAMTS5, ADCY8, ADGRA1, ADGRG2, ADGRG6, ADRA1D, AGTR1, AHNAK2, AIFM3, AKR1E2, AKR7A3, ALDH1L1, ALOX15P1, ALOX5, AMER3, AMIGO1,
AMPH, ANK1, ANKRD27, ANKRD30B, ANO1, ANXA3, APOB, ARAP2, ARHGAP10, ARHGAP36, ARL5C, ARNT2, ASTN2, ASXL3, ATOH7, ATP6V0E2, ATP8B1, B3GALNT1, B3GAT2, B3GNT4, B4GALNT2, B4GALNT3, BAALC, BACE2, BAIAP3,
BCAM, BCL3, BDKRB2, BDNF, BHMT, BICC1, BIK, BLVRA, BMAL1, BMI1, BMP2, BMP3, BMP4, BMP8A, BMPER, BNC1, BOC, BOLL, C10orf53, C14orf39, C1QL1, C1QL3, C1QTNF1, C2orf72, C3orf70,
C6orf118, C7orf57, CA3, CA8, CABP1, CACNA1C, CACNA1E, CACNB4, CACNG3, CADM1, CADM4, CALCA, CALCB, CALHM6, CAMK1, CAMK2B, CARTPT, CASR, CASZ1, CAV2, CBR3, CCDC177, CCDC178, CCDC184, CCDC50,
CCDC85A, CD14, CD34, CDC14B, CDCP1, CDH12, CDH18, CDH23, CDH6, CDHR1, CDK5R2, CDX2, CDX4, CDYL2, CELSR1, CERKL, CFAP276, CFTR, CGREF1, CHN2, CHPT1, CHST15, CHST3, CHSY3, CIITA,
CIMIP5, CLPSL2, CLVS2, CMPK2, CMTM8, CNNM2, CNRIP1, CNTN5, CNTNAP5, COL12A1, COL24A1, COL5A3, COL6A5, COLCA1, COLEC12, COLGALT2, COX6B2, CPD, CPNE4, CPXM1, CRABP2, CRACDL, CRACR2A, CRAMP1, CRH,
CRHBP, CRMA, CRY2, CRYM, CTNND2, CTSH, CXCL1, CXCL5, CXCR4, CYFIP1, CYP2U1, CYP7B1, CYS1, DACH1, DACH2, DBX2, DCAF12L1, DCAF12L2, DCBLD1, DCLK1, DDIT4L, DDX25, DEFB119, DEGS2, DES,
DGKI, DGKK, DGKZ, DHDH, DHX40, DKK2, DKK3, DLEU7, DLL4, DMRT1, DNAH8, DNER, DNPH1, DOCK10, DOCK8, DOCK9, DPF1, DPP4, DPY19L2, DPY19L2P2, DPY19L2P4, DPYSL3, DRAM1, DRD2, DSC3,
DSCAM, DUSP4, DUSP9, DYNLT5, ECE1, ECRG4, EDNRA, EFNB1, EIF4E3, ELAPOR1, EML6, EMX2, ENPP4, ENTREP2, EPAS1, EPHA3, EPHA4, EPHA5, EPHA6, EPHB2, EPHX4, EPS8, ERBB4, ERN1, ESYT3,
ETHE1, ETNPPL, EVA1C, EXOC3L1, EYA4, F2R, FAM110D, FAM120B, FAM135B, FAM149A, FAM162B, FAM181B, FAM184B, FAM20A, FAM222A, FAM53A, FAM89A, FAS, FBN1, FBN2, FGF10, FGF20, FGF9, FKBP9, FLJ41941,
FLT3, FMN2, FNIP2, FOXN4, FOXQ1, FRG1BP, FRMD3, FRMD8, FRMPD4, FRRS1L, FRZB, FSTL3, FUCA1, FYTTD1, FZD1, GABRB2, GABRG3, GALNT12, GALNTL6, GALR1, GATA6, GBA1, GBX1, GBX2, GCM2,
GDPD5, GFI1, GFOD1, GFRA3, GHR, GHSR, GIMAP5, GJA3, GJD2, GLIS1, GLS2, GLUD2, GMPR, GNAI1, GOLGA7B, GOLGA8B, GPAT3, GPD1, GPM6A, GPR101, GPR12, GPR139, GPR161, GPR62, GPR84,
GPX3, GPX7, GRB10, GRIA3, GRIN1, GRIN2A, GRIN3A, GRK1, GRK4, GUCY1A1, GUCY1A2, GUCY1B1, HAND1, HAP1, HAR1A, HCK, HCN2, HCRTR1, HCRTR2, HDAC9, HENMT1, HEPACAM, HERPUD2, HES3, HES4,
HES5, HGF, HHIP, HID1, HIVEP3, HLA-H, HOXD8, HPCAL4, HS3ST2, HS3ST3A1, HS3ST3B1, HS3ST4, HS6ST3, HSF4, HSPA7, HSPB7, HTATIP2, HTR1A, HTR2C, HTR7, HTRA1, HYMAI, ICAM1, ICAM5, IGFBP3,
IGFBP5, IGFBP7, IKZF1, IKZF3, IL10RA, IL13, IL13RA1, IL15, IL15RA, IL16, IL1RAP, IL20RA, IL36R, IL6R, IL7, ILDR2, INGX, INPP4B, INSM2, IQSEC1, IRF8, IRX3, IRX4, ISM2, ISOC1,
ITGA2B, ITGA9, ITGB3, ITIH5, JAM2, JCAD, JDP2, KCNA3, KCNA5, KCNB2, KCND2, KCNF1, KCNH4, KCNIP4, KCNJ10, KCNJ12, KCNJ2, KCNJ3, KCNJ4, KCNJ8, KCNK13, KCNMA1, KCNQ4, KCNS2, KCNV1,
KCTD12, KHSRP, KIAA1217, KIAA1755, KIRREL2, KIRREL3, KL, KLF3, KLF4, KLHL1, KLK10, KLK4, KRTAP5-5, KRTAP5-9, KSR2, L3MBTL1, LAMA3, LCNL1, LGI2, LGR5, LHX5, LINC00265, LINC00310, LINC00473, LINC02913,
LIPG, LMO1, LOC100126784, LOC100129931, LOC100132891, LOC100288974, LOC113230, LOC145845, LOC200726, LOC284798, LOC286189, LOC339529, LOC389033, LOC392232, LOC440896, LOC554223, LOC644189, LOC646999, LOC728392, LONRF2, LOX, LPAR1, LPAR3, LRFN5, LRP2,
LRP3, LRRC10B, LRRC52, LRRC55, LRRC8C, LRRC8C-DT, LRRK2, LUZP2, LVRN, LY75, LY75-CD302, MAB21L2, MAGI2, MAGIX, MALL, MAMLD1, MAOB, MAP1A, MAP3K5, MAP3K8, MAP7D2, MARCHF1, MARCHF11, MATN3, MBNL1,
MCHR2, MCMDC2, MDGA2, MEDAG, MEGF11, MEGF9, MEOX2, METRNL, METTL24, MGARP, MGAT4A, MGC2889, MGLL, MIDEAS, MINAR1, MIR155HG, MIR181C, MIR181D, MIR3197, MIR34C, MIR381, MIR4446, MIR4488, MIR4526, MIR4634,
MIR4792, MIR487A, MIR519D, MITF, MKX, MLLT3, MLNR, MNX1, MOS, MOXD1, MPL, MSC, MT1DP, MT2A, MTURN, MXI1, MXRA5, MYB, MYH11, MYH6, MYH7, MYO10, NALCN, NALF2, NANP,
NDFIP1, NDNF, NDUFV1, NEBL, NENF, NETO2, NFIC, NFIL3, NIBAN1, NID1, NIM1K, NKD1, NKRF, NMBR, NOD1, NOG, NOP14, NPAS1, NPFFR1, NPM2, NPPC, NPR1, NPTX1, NPTX2, NPY5R,
NR4A1, NRG1, NRGN, NRK, NRP1, NRROS, NTMT2, NTN3, NUDT19, OBSCN, OPCML, OR10AD1, OSBP2, OSBPL3, OSBPL6, OSR1, OSR2, OTULIN, OXCT2, OXR1, P4HA2, P4HA3, PADI2, PAG1, PALM2AKAP2,
PALM3, PAPLN, PAQR3, PAQR9, PATE1, PAX1, PCDH10, PCDHB1, PCDHGC3, PCGF5, PCSK1, PDE3B, PDE4B, PDGFRL, PDK4, PDZK1IP1, PDZRN3, PDZRN4, PEG10, PENK, PGCKA1, PGM5P2, PHF24, PHLDA2, PHYHIPL,
PID1, PIGP, PIK3CD, PIK3R5, PIP5K1B, PITPNM3, PKNOX2, PLA2G15, PLA2G2E, PLAGL1, PLBD1, PLCB1, PLCE1, PLCG2, PLCL1, PLCXD3, PLD5, PLEK2, PLEKHA2, PLLP, PLPPR4, PLPPR5, PMP22, PNMA3, PNMA8B,
PODXL2, POU3F2, PP12613, PP14571, PPFIA2, PPM1L, PPP1R13B, PPP1R14D, PPP1R36, PRDM7, PRELID2, PREX1, PRICKLE1, PRKCB, PRKCE, PRKCH, PRKD1, PRLHR, PRR16, PRR35, PRSS12, PRSS3, PRSS55, PSKH2, PSMA1,
PSTPIP2, PTCH1, PTCHD4, PTGDR, PTHLH, PTPN3, PTPRR, PTPRT, PTPRU, PYGO1, RAB11FIP3, RAB11FIP4, RAB31, RAB37, RAB40B, RAD51D, RAMP1, RAMP2, RAPGEF5, RARB, RASD1, RASGEF1A, RASGEF1B, RASGRF2, RASGRP1,
RASSF5, RBM20, RBM24, RDH13, REC114, REM1, RETREG1, RFPL2, RGS17, RGS22, RGS9BP, RIBC2, RIIAD1, RIMKLA, RIN3, RIPPLY2, RIPPLY3, RNF212, RNF39, ROR2, RPH3A, RPL23AP82, RSPO4, RTN1, RUBCN,
RUBCNL, RUNDC3B, RYR2, S1PR1, SAMD5, SARM1, SCARA5, SCARF2, SCIN, SCML2, SCN1B, SCN5A, SCT, SCUBE2, SDK2, SECTM1, SEMA4F, SEMA6D, SEMA7A, SEPTIN8, SERTM1, SFTA3, SGCE, SH2D7, SH3PXD2B,
SHC2, SHISA3, SHISAL2A, SHISAL2B, SHQ1, SIAH3, SIDT1, SIM2, SIX6, SLC10A4, SLC16A14, SLC16A3, SLC22A3, SLC24A3, SLC25A37, SLC26A5, SLC27A2, SLC31A2, SLC32A1, SLC34A2, SLC36A2, SLC5A7, SLC6A2, SLC7A2, SLC7A4,
SLC8A3, SLC9A2, SLC9A5, SLFN11, SLIT2, SLIT3, SMAGP, SMC1B, SMOC1, SMOC2, SMTNL2, SNAI2, SNCAIP, SNED1, SNHG28, SNORD115-22, SNTA1, SOBP, SORBS3, SOWAHA, SOWAHB, SOX21, SP9, SPDYA, SPEF2,
SPHKAP, SPSB1, SPTBN4, SRD5A2, SRPX, SSPOP, SSTR2, ST3GAL6, ST8SIA1, STBD1, STEAP4, STX11, STX1A, STXBP6, SUSD4, SYNE1, SYNPR, SYT9, SYTL2, TACR1, TACR3, TADA2B, TAGLN3, TAMALIN, TANGO2,
TBX21, TBX22, TBX4, TBXT, TCF15, TCF7, TDRD10, TDRD7, TEX26, TEX30, TF, TFAP2C, TFCP2L1, TGFA, TGFBI, THRB, TICAM1, TIFA, TLR2, TMEFF2, TMEM117, TMEM163, TMEM185B, TMEM190, TMEM196,
TMEM215, TMEM221, TMEM235, TMEM38B, TMEM45B, TMEM74B, TMPRSS2, TNFAIP3, TNFRSF10C, TNFSF9, TNR, TOMM20L, TPD52L1, TRHDE, TRIM38, TRIM47, TRIM67, TRIM9, TRPA1, TRPC3, TRPC5, TRPC6, TSC22D3, TSFM, TSHZ2,
TSPAN11, TTC3, TTPA, TUBA8, TXNRD1, TXNRD3, TYMP, UBE2D4, URGCP, VAT1L, VEGFC, VPS37B, WDR36, WDR72, WHRN, WIF1, WT1, WT1-AS, ZBTB16, ZBTB42, ZEB1, ZFHX4, ZFPM2, ZFYVE28, ZMYND10,
ZNF132, ZNF239, ZNF385B, ZNF441, ZNF512B, ZNF514, ZNF669, ZNF777, ZNF804A, ZSWIM6, ZYG11A
